Relations of Homo sapiens TPI1P1 in curated interaction databases, through Pathway Commons

TPI1P1 interacts with CUL1 (BioGRID) [PMID 21145461]; EWSR1 (BioGRID) [PMID 24999758]; HUWE1 (BioGRID) [PMID 25147182].